ubiquitin protein ligase activity
Bos taurus, Gene Ontology annotations

Catalysis of the transfer of ubiquitin to a substrate protein via the reaction X-ubiquitin + S = X + S-ubiquitin, where X is either an E2 or E3 enzyme, the X-ubiquitin linkage is a thioester bond, and the S-ubiquitin linkage is an amide bond: an isopeptide bond between the C-terminal glycine of ubiquitin and the epsilon-amino group of lysine residues in the substrate or, in the linear extension of ubiquitin chains, a peptide bond the between the C-terminal glycine and N-terminal methionine of ubiquitin residues.

Identifier: GO:0061630
Synonyms: protein ubiquitination activity; ubiquitin ligase activity
Parent terms: is a ubiquitin-protein transferase activity; is a ubiquitin-like protein ligase activity
Child terms with annotated genes: ubiquitin-ubiquitin ligase activity (7); histone ubiquitin ligase activity (10)
Aspect: molecular function
Evidence codes: IBA biological aspect of ancestor; IEA electronic annotation; ISS sequence or structural similarity

Genes annotated directly (5):
- ASB1 (ankyrin repeat and SOCS box containing 1): contributes to, IEA
- RNF144B (ring finger protein 144B): enables, IEA; IBA; ISS
- RNF220 (ring finger protein 220): enables, IEA; IBA; ISS
- RNF25 (ring finger protein 25): enables, IEA; IBA; ISS
- TRIM10 (tripartite motif containing 10): enables, IBA; IEA; ISS

Genes annotated directly: enables, IBA (34):
- ARK2N (arkadia (RNF111) N-terminal like PKA signaling regulator 2N)
- BSPRY (B-box and SPRY domain containing)
- C26H10orf90 (chromosome 26 C10orf90 homolog)
- E1BKE6
- G5E5K7
- GID4 (GID complex subunit 4 homolog)
- HERC6 (HECT and RLD domain containing E3 ubiquitin protein ligase family member 6)
- LOC516599 (tripartite motif-containing protein 5)
- LOC520034 (tripartite motif-containing protein 64)
- LOC786377 (tripartite motif-containing protein 64)
- LONRF1 (LON peptidase N-terminal domain and ring finger 1)
- MDM4 (MDM4 regulator of p53)
- NEURL2 (neuralized E3 ubiquitin protein ligase 2)
- PHF7 (PHD finger protein 7)
- RNF145 (ring finger protein 145)
- RNF148 (ring finger protein 148)
- RNF150 (ring finger protein 150)
- RNF151 (ring finger protein 151)
- RNF175 (ring finger protein 175)
- RNF208 (ring finger protein 208)
- RNF215 (ring finger protein 215)
- RNF227 (ring finger protein 227)
- RNF228 (ring finger protein 228)
- SHARPIN (SHANK associated RH domain interactor)
- TRIM4 (tripartite motif containing 4)
- TRIM44 (tripartite motif containing 44)
- TRIM5 (tripartite motif containing 5)
- TRIM54 (tripartite motif containing 54)
- TRIM58 (tripartite motif containing 58)
- TRIM64 (tripartite motif containing 64)
- TRIM66 (tripartite motif containing 66)
- TRIM68 (tripartite motif containing 68)
- TRIML1 (tripartite motif family like 1)
- TRIML2 (tripartite motif family like 2)

Genes annotated directly: enables, IEA (147):
- MDM2 (MDM2 proto-oncogene)
- HERC3 (HECT and RLD domain containing E3 ubiquitin protein ligase 3)
- RNF180 (ring finger protein 180)
- BFAR (bifunctional apoptosis regulator)
- RNF152 (ring finger protein 152)
- WWP1 (WW domain containing E3 ubiquitin protein ligase 1)
- LOC512869 (ring finger protein 213-like)
- MARCHF11 (membrane associated ring-CH-type finger 11)
- MARCHF10 (membrane associated ring-CH-type finger 10)
- RFFL (ring finger and FYVE like domain containing E3 ubiquitin protein ligase)
- TRIM25 (tripartite motif containing 25)
- MID2 (midline 2)
- TOPORS (TOP1 binding arginine/serine rich protein, E3 ubiquitin ligase)
- WWP2 (WW domain containing E3 ubiquitin protein ligase 2)
- TRAF5 (TNF receptor associated factor 5)
- NEURL1 (neuralized E3 ubiquitin protein ligase 1)
- LRSAM1 (leucine rich repeat and sterile alpha motif containing 1)
- DTX3 (deltex E3 ubiquitin ligase 3)
- CBL (Cbl proto-oncogene)
- WDR24 (WD repeat domain 24)
- RNF130 (ring finger protein 130)
- ZNRF3 (zinc and ring finger 3)
- UBR7 (ubiquitin protein ligase E3 component n-recognin 7)
- CHFR (checkpoint with forkhead and ring finger domains)
- TRAF7 (TNF receptor associated factor 7)
- CUL4A (cullin 4A)
- TRIM6 (tripartite motif containing 6)
- RNF157 (ring finger protein 157)
- PPIL2 (peptidylprolyl isomerase like 2)
- WSB1 (WD repeat and SOCS box containing 1)
- ZSWIM2 (zinc finger SWIM-type containing 2)
- HERC1 (HECT and RLD domain containing E3 ubiquitin protein ligase family member 1)
- MARCHF1 (membrane associated ring-CH-type finger 1)
- RAD54L2 (RAD54 like 2)
- TRIM32 (tripartite motif containing 32)
- DZIP3 (DAZ interacting zinc finger protein 3)
- RNF169 (ring finger protein 169)
- DCST1 (DC-STAMP domain containing 1)
- CNOT4 (CCR4-NOT transcription complex subunit 4)
- E4F1 (E4F transcription factor 1)
- LOC785287 (ring finger protein, LIM domain interacting-like)
- MKRN1 (makorin ring finger protein 1)
- RNF26 (ring finger protein 26)
- TRAF2 (TNF receptor associated factor 2)
- ARMC5 (armadillo repeat containing 5)
- CBLB (Cbl proto-oncogene B)
- AMFR (autocrine motility factor receptor)
- CBLL1 (Cbl proto-oncogene like 1)
- RNF166 (ring finger protein 166)
- TRIM23 (tripartite motif containing 23)
- PRKN (parkin RBR E3 ubiquitin protein ligase)
- UBR5 (ubiquitin protein ligase E3 component n-recognin 5)
- TRIM24 (tripartite motif containing 24)
- RC3H2 (ring finger and CCCH-type domains 2)
- RMND5B (required for meiotic nuclear division 5 homolog B)
- RNF185 (ring finger protein 185)
- F6R8Z4
- TRAF3 (TNF receptor associated factor 3)
- RBBP6 (RB binding protein 6, ubiquitin ligase)
- RNF14 (ring finger protein 14)
- TRIM55 (tripartite motif containing 55)
- PJA2 (praja ring finger ubiquitin ligase 2)
- FANCL (FA complementation group L)
- RNF122 (ring finger protein 122)
- LOC132345506 (E3 ubiquitin-protein ligase RNF126-like)
- UBE4B (ubiquitination factor E4B)
- UBE3A (ubiquitin protein ligase E3A)
- PELI2 (pellino E3 ubiquitin protein ligase family member 2)
- RMND5A (required for meiotic nuclear division 5 homolog A)
- TRIM3 (tripartite motif containing 3)
- RNF115 (ring finger protein 115)
- RNF2 (ring finger protein 2)
- TRIM15 (tripartite motif containing 15)
- TRIM37 (tripartite motif containing 37)
- UBE2O (ubiquitin conjugating enzyme E2 O)
- TRIM65 (tripartite motif containing 65)
- RNF41 (ring finger protein 41)
- RCHY1 (ring finger and CHY zinc finger domain containing 1)
- CUL3 (cullin 3)
- TRAF3IP2 (TRAF3 interacting protein 2)
- HDAC6 (histone deacetylase 6)
- NFX1 (nuclear transcription factor, X-box binding 1)
- NEURL1B (neuralized E3 ubiquitin protein ligase 1B)
- ITCH (itchy E3 ubiquitin protein ligase)
- TRIM8 (tripartite motif containing 8)
- RING1 (ring finger protein 1)
- XIAP (X-linked inhibitor of apoptosis)
- PEX10 (peroxisomal biogenesis factor 10)
- RNF4 (ring finger protein 4)
- MYLIP (myosin regulatory light chain interacting protein)
- RNFT1 (ring finger protein, transmembrane 1)
- HLTF (helicase like transcription factor)
- TRIM52 (tripartite motif containing 52)
- MARCHF7 (membrane associated ring-CH-type finger 7)
- MARCHF4 (membrane associated ring-CH-type finger 4)
- RLIM (ring finger protein, LIM domain interacting)
- PJA1 (praja ring finger ubiquitin ligase 1)
- COP1 (COP1 E3 ubiquitin ligase)
- MARCHF9 (membrane associated ring-CH-type finger 9)
- MEX3C (mex-3 RNA binding family member C)
- TTC3 (tetratricopeptide repeat domain 3)
- RNF125 (ring finger protein 125)
- ZNFX1 (zinc finger NFX1-type containing 1)
- TRIM36 (tripartite motif containing 36)
- RNF170 (ring finger protein 170)
- MUL1 (mitochondrial E3 ubiquitin protein ligase 1)
- PEX2 (peroxisomal biogenesis factor 2)
- LNX1 (ligand of numb-protein X 1)
- ZFP91 (ZFP91 zinc finger protein, atypical E3 ubiquitin ligase)
- SH3RF2 (SH3 domain containing ring finger 2)
- PDZRN3 (PDZ domain containing ring finger 3)
- RAD18 (RAD18 E3 ubiquitin protein ligase)
- PELI3 (pellino E3 ubiquitin protein ligase family member 3)
- SMURF2 (SMAD specific E3 ubiquitin protein ligase 2)
- UBE2D2 (ubiquitin conjugating enzyme E2 D2)
- TRIM59 (tripartite motif containing 59)
- TRAF4 (TNF receptor associated factor 4)
- CBLC (Cbl proto-oncogene C)
- PELI1 (pellino E3 ubiquitin protein ligase 1)
- MGRN1 (mahogunin ring finger 1)
- MYCBP2 (MYC binding protein 2)
- RNF217 (ring finger protein 217)
- FBXO40 (F-box protein 40)
- RNF7 (ring finger protein 7)
- BTRC (beta-transducin repeat containing E3 ubiquitin protein ligase)
- RNF111 (ring finger protein 111)
- RNF40 (ring finger protein 40)
- RNF182 (ring finger protein 182)
- JADE2 (jade family PHD finger 2)
- MKRN2 (makorin ring finger protein 2)
- TRIM47 (tripartite motif containing 47)
- FBXO30 (F-box protein 30)
- A0AAA9TGT8
- MID1 (midline 1)
- MARCHF3 (membrane associated ring-CH-type finger 3)
- RFWD3 (ring finger and WD repeat domain 3)
- BRAP (BRCA1 associated protein)
- RNF216 (ring finger protein 216)
- RNF123 (ring finger protein 123)
- RNF168 (ring finger protein 168)
- UBOX5 (U-box domain containing 5)
- RBCK1 (RANBP2-type and C3HC4-type zinc finger containing 1)
- PIAS4 (protein inhibitor of activated STAT 4)
- TRIM27 (tripartite motif containing 27)
- UBR4 (ubiquitin protein ligase E3 component n-recognin 4)
- HECTD3 (HECT domain E3 ubiquitin protein ligase 3)
- ZNRF2 (zinc and ring finger 2)

Genes annotated directly: enables, IBA; IEA (6):
G2E3, TRIM63, RNF11, RNF39, RNF139, HERC5

Genes annotated directly: enables, IEA; IBA (80):
- HACE1 (HECT domain and ankyrin repeat containing E3 ubiquitin protein ligase 1)
- NEURL3 (neuralized E3 ubiquitin protein ligase 3)
- ZNRF4 (zinc and ring finger 4)
- TRIM41 (tripartite motif containing 41)
- RNF144A (ring finger protein 144A)
- NHLRC1 (NHL repeat containing E3 ubiquitin protein ligase 1)
- TRIM2 (tripartite motif containing 2)
- TRIM39 (tripartite motif containing 39)
- MKRN3 (makorin ring finger protein 3)
- HECW1 (HECT, C2 and WW domain containing E3 ubiquitin protein ligase 1)
- RNF5 (ring finger protein 5)
- UBR2 (ubiquitin protein ligase E3 component n-recognin 2)
- ANAPC11 (anaphase promoting complex subunit 11)
- AREL1 (apoptosis resistant E3 ubiquitin protein ligase 1)
- SYVN1 (synoviolin 1)
- RNF135 (ring finger protein 135)
- DTX4 (deltex E3 ubiquitin ligase 4)
- MSL2 (MSL complex subunit 2)
- HECW2 (HECT, C2 and WW domain containing E3 ubiquitin protein ligase 2)
- BIRC7 (baculoviral IAP repeat containing 7)
- DTX3L (deltex E3 ubiquitin ligase 3L)
- TRIM35 (tripartite motif containing 35)
- DTX2 (deltex E3 ubiquitin ligase 2)
- MIB2 (MIB E3 ubiquitin protein ligase 2)
- TMEM129 (transmembrane protein 129, E3 ubiquitin ligase)
- RNF43 (ring finger protein 43)
- HECTD1 (HECT domain E3 ubiquitin protein ligase 1)
- SIAH1 (siah E3 ubiquitin protein ligase 1)
- ANKIB1 (ankyrin repeat and IBR domain containing 1)
- RNF19A (ring finger protein 19A, RBR E3 ubiquitin protein ligase)
- HERC4 (HECT and RLD domain containing E3 ubiquitin protein ligase 4)
- RC3H1 (ring finger and CCCH-type domains 1)
- SIAH3 (siah E3 ubiquitin protein ligase family member 3)
- HECTD2 (HECT domain E3 ubiquitin protein ligase 2)
- TRIM62 (tripartite motif containing 62)
- UBE3C (ubiquitin protein ligase E3C)
- TRIM71 (tripartite motif containing 71)
- TRIM72 (tripartite motif containing 72)
- TRIM50 (tripartite motif containing 50)
- NEDD4L (NEDD4 like E3 ubiquitin protein ligase)
- RNF167 (ring finger protein 167)
- TRIM33 (tripartite motif containing 33)
- UHRF2 (ubiquitin like with PHD and ring finger domains 2)
- ARK2C (arkadia (RNF111) C-terminal like ring finger ubiquitin ligase 2C)
- LOC521092 (E3 ubiquitin-protein ligase RLIM)
- MARCHF6 (membrane associated ring-CH-type finger 6)
- LTN1 (listerin E3 ubiquitin protein ligase 1)
- RNFT2 (ring finger protein, transmembrane 2)
- F1MFJ1
- TRIM28 (tripartite motif containing 28)
- RAG1 (recombination activating 1)
- STUB1 (STIP1 homology and U-box containing protein 1)
- LOC101906182 (E3 ubiquitin-protein ligase SIAH1-like)
- SMURF1 (SMAD specific E3 ubiquitin protein ligase 1)
- HUWE1 (HECT, UBA and WWE domain containing E3 ubiquitin protein ligase 1)
- DTX1 (deltex E3 ubiquitin ligase 1)
- HERC2 (HECT and RLD domain containing E3 ubiquitin protein ligase 2)
- TRIM26 (tripartite motif containing 26)
- A0A3Q1M862
- ZNF598 (zinc finger protein 598, E3 ubiquitin ligase)
- UBR1 (ubiquitin protein ligase E3 component n-recognin 1)
- TRIM17 (tripartite motif containing 17)
- UBE3B (ubiquitin protein ligase E3B)
- TRIM69 (tripartite motif containing 69)
- ARIH2 (ariadne RBR E3 ubiquitin protein ligase 2)
- BARD1 (BRCA1 associated RING domain 1)
- LOC100336539 (E3 ubiquitin-protein ligase SIAH1-like)
- LOC532022 (E3 ubiquitin-protein ligase RLIM-like)
- NEDD4 (NEDD4 E3 ubiquitin protein ligase)
- MIB1 (MIB E3 ubiquitin protein ligase 1)
- RNF6 (ring finger protein 6)
- RNF20 (ring finger protein 20)
- UBR3 (ubiquitin protein ligase E3 component n-recognin 3)
- RNF31 (ring finger protein 31)
- RNF19B (ring finger protein 19B)
- TRIM7 (tripartite motif containing 7)
- SH3RF3 (SH3 domain containing ring finger 3)
- SIAH2 (siah E3 ubiquitin protein ligase 2)
- NOSIP (nitric oxide synthase interacting protein)
- SHPRH (SNF2 histone linker PHD RING helicase)

Genes annotated directly: contributes to, IBA (7):
- ANAPC10 (anaphase promoting complex subunit 10)
- NCCRP1 (NCCRP1, F-box associated domain containing)
- FBXO2 (F-box protein 2)
- FBXO6 (F-box protein 6)
- F1MKA7
- LOC508086 (F-box only protein 27)
- LOC786995 (F-box only protein 27-like)

Genes annotated directly: enables, IEA; ISS; IBA (27):
RNF186, KCMF1, SH3RF1, RNF13, MARCHF8, ZNRF1, RNF8, TRAF6, MARCHF5, TRIM21, UHRF1, RNF128, TRIM13, RNF114, RNF138, RNF10, RNF183, RNF34, RNF181, TRIM56, RNF126, TRIP12, TRIM45, TRIM38, TRIM11,
UBE3D, ARIH1

Genes annotated directly: enables, IEA; ISS (11):
BRCA1, MAEA, MARCHF2, NSMCE1, PRPF19, RNF112, RNF113A, RNF146, RNF146A, TRIM9, UBE4A

Further genes annotated to more specific terms (2):
PCGF5, PCGF3
